Relations of Homo sapiens ABHD15 in curated interaction databases, through Pathway Commons

ABHD15 interacts with AKT1 (BioGRID) [PMID 33961781]; AKT3 (BioGRID) [PMID 33961781]; BAG5 (IntAct/BioGRID) [PMID 28514442, 33961781]; CCL3 (BioGRID) [PMID 33961781]; DNAJB4 (IntAct/BioGRID) [PMID 28514442, 33961781]; DNAJC7 (BioGRID) [PMID 33961781]; EPHA8 (BioGRID) [PMID 33961781]; FKBP5 (IntAct/BioGRID) [PMID 28514442]; HERC4 (BioGRID) [PMID 33961781]; HSPA1L (BioGRID) [PMID 33961781]; HSPA2 (IntAct/BioGRID) [PMID 28514442, 33961781]; HSPA6 (IntAct/BioGRID) [PMID 28514442]; HSPA8 (IntAct/BioGRID) [PMID 28514442, 33961781]; KRT34 (IntAct/BioGRID) [PMID 32296183]; MTUS2 (IntAct/BioGRID) [PMID 32296183]; PDCD2 (BioGRID) [PMID 33961781]; PDE3A (BioGRID) [PMID 33961781]; PEX7 (BioGRID) [PMID 33961781]; PTCH1 (BioGRID) [PMID 33961781]; SAT1 (IntAct/BioGRID) [PMID 32296183]; STIP1 (IntAct/BioGRID) [PMID 28514442, 33961781]; STUB1 (IntAct/BioGRID) [PMID 28514442, 33961781]; VIRMA (BioGRID) [PMID 29507755]; VWC2 (IntAct/BioGRID) [PMID 32296183]; WTAP (IntAct/BioGRID) [PMID 32296183].